# histamine-gated chloride channel complex

Organism: Drosophila melanogaster
Source: Gene Ontology annotations
Aspect: cellular component
Evidence codes: IDA direct assay

A protein complex that forms a transmembrane channel through which chloride ions may pass in response to histamine binding to the channel complex or one of its constituent parts.

Genes annotated directly (2):
- HisCl1 (Histamine-gated chloride channel subunit 1): part of, IDA PMID:11714703
- ort (ora transientless): part of, IDA PMID:11714703

Identifier: GO:0019183
Parent terms: is a chloride channel complex; is a plasma membrane protein complex
